Organism: Homo sapiens
Source: GenCC gene-disease validity submissions

Genes (1):
- TRPV4 (transient receptor potential cation channel subfamily V member 4): definitive (autosomal dominant, ClinGen) PMID:18587396 PMID:18762026; definitive (autosomal dominant, Illumina) PMID:18587396 PMID:19232556; strong (autosomal dominant, PanelApp Australia)

Disease: TRPV4-related bone disorder
Identifier: MONDO:0018240
